Apoptosis Evasion in Cancer: Overview
Homo sapiens, Enrichr library Elsevier Pathway Collection

Set type: genes taking part in a curated pathway
Resource: http://www.transgene.ru/disease-pathways/

Genes (106):
AATF, ACIN1, AIFM1, AKT1, APAF1, APP, ARHGEF3, BAD, BAK1, BAX, BBC3, BCL2, BCL2A1, BCL2L1, BCL2L10, BCL2L11, BCL2L2, BCL6, BID, BIK, BIRC2, BIRC3, BIRC5, BIRC6, BIRC7,
BIRC8, BMF, BOK, CASP1, CASP10, CASP2, CASP3, CASP4, CASP5, CASP6, CASP7, CASP8, CASP8AP2, CASP9, CFLAR, CRADD, CTNNB1, CYCS, DAPK1, DAXX, DCC, DFFA, DFFB, DIABLO, ENDOG,
FADD, FAF1, FAS, FASLG, FOXO3, GAS2, GSN, HIF1A, HPV16-E6, HRK, HTRA2, IKBKB, LMNA, LMNB1, MAP2K4, MAP2K7, MAP3K5, MAP3K7, MAPK10, MAPK8, MAPK9, MCL1, MITF, NFKB1, NFKBIA,
NGF, NGFR, NTN1, PARP1, PMAIP1, REL, RIPK1, ROCK1, SFN, SPTAN1, STAT3, TNF, TNFRSF10A, TNFRSF10B, TNFRSF10C, TNFRSF10D, TNFRSF1A, TNFRSF21, TNFRSF25, TNFSF10, TNFSF12, TNFSF15, TP53, TP53AIP1, TP73,
TRADD, TRAF2, WWOX, XAF1, XIAP, YWHAZ
